Organism: Drosophila melanogaster
Source: FlyBase gene groups

Members (2):
- Asx (Additional sex combs)
- caly (calypso)

Gene group: Polycomb repressive deubiquitinase complex (PR-DUB)
Identifier: FBgg0000276
Parent terms: subgroup of Chromatin modifying complexes (CHR-MOD-C); subgroup of Polycomb group complexes (PCG-C)
